microRNA set: ANKRD46
Species: Homo sapiens
Database: miEAA, NPInter mature

microRNAs (80):
hsa-miR-101-3p, hsa-miR-1183, hsa-miR-1258, hsa-miR-1305, hsa-miR-134-5p, hsa-miR-144-3p, hsa-miR-155-3p, hsa-miR-185-3p, hsa-miR-18a-3p, hsa-miR-200b-5p, hsa-miR-200c-3p, hsa-miR-21-3p, hsa-miR-211-3p, hsa-miR-2113, hsa-miR-25-3p, hsa-miR-29a-5p, hsa-miR-29b-2-5p, hsa-miR-302b-3p, hsa-miR-3065-3p, hsa-miR-3118, hsa-miR-3133, hsa-miR-3134, hsa-miR-3156-5p, hsa-miR-3159, hsa-miR-3164,
hsa-miR-32-3p, hsa-miR-338-3p, hsa-miR-340-3p, hsa-miR-346, hsa-miR-363-3p, hsa-miR-367-3p, hsa-miR-370-3p, hsa-miR-373-3p, hsa-miR-374a-3p, hsa-miR-374b-3p, hsa-miR-410-3p, hsa-miR-424-3p, hsa-miR-425-3p, hsa-miR-4251, hsa-miR-4257, hsa-miR-4270, hsa-miR-4275, hsa-miR-429, hsa-miR-4306, hsa-miR-432-3p, hsa-miR-4458, hsa-miR-4500, hsa-miR-4644, hsa-miR-495-3p, hsa-miR-520d-3p,
hsa-miR-524-3p, hsa-miR-541-3p, hsa-miR-542-3p, hsa-miR-548a-3p, hsa-miR-548c-3p, hsa-miR-548d-3p, hsa-miR-548e-3p, hsa-miR-548f-3p, hsa-miR-548g-3p, hsa-miR-548n, hsa-miR-548t-5p, hsa-miR-548x-3p, hsa-miR-551b-3p, hsa-miR-561-3p, hsa-miR-570-3p, hsa-miR-590-3p, hsa-miR-607, hsa-miR-644a, hsa-miR-651-5p, hsa-miR-675-3p, hsa-miR-6835-3p, hsa-miR-7-1-3p, hsa-miR-7-2-3p, hsa-miR-758-3p, hsa-miR-890,
hsa-miR-9-3p, hsa-miR-92a-1-5p, hsa-miR-92b-3p, hsa-miR-944, hsa-miR-98-5p
